Organism: Mus musculus
Source: CellMarker 2.0
Tissue: Blood vessel
Condition: normal

Marker genes (1):
- Cd4 (CD4 antigen): experiment (PMID 30923344)

Cell type: CD4 T cell, Blood vessel
Papers: Author Correction: Single-cell profiling reveals heterogeneity and functional patterning of GPCR expression in the vascular system. Nature communications 2019 (PMID 30923344)
